neuron migration (GO:0001764)
Caenorhabditis elegans, WormEnrichr library GO Biological Process GeneRIF

Set type: genes linked to the term through PubMed papers that mention both

Genes (91):
abi-1, abl-1, aex-3, ahr-1, anc-1, ani-1, bar-1, cam-1, cdh-4, ced-10, ceh-36, cfz-2, coel-1, crml-1, daf-2, dlk-1, egl-17, egl-20, egl-4, egl-5, enu-3.1, eor-1, eor-2, erm-1, eva-1,
ham-1, hda-1, hif-1, hst-2, ina-1, jmjd-1.2, kal-1, let-60, lin-32, lin-39, lis-1, lon-2, mab-5, max-1, max-2, mec-3, mig-10, mig-13, mig-14, mig-15, mig-2, mig-21, mig-32, mig-5, mir-79,
mom-5, nck-1, nfm-1, pak-1, pkc-2, ptp-3, rab-3, rack-1, rig-6, rin-1, rpm-1, sax-3, sdn-1, sem-5, skn-1, slt-1, spon-1, srb-13, src-1, tax-2, tax-4, tba-1, tbx-2, ten-1, top-1,
ttx-3, unc-116, unc-30, unc-34, unc-40, unc-5, unc-53, unc-59, unc-6, unc-61, unc-71, unc-73, vab-1, wve-1, zag-1, zfp-1
